Gene list: HP_ANTINUCLEAR_ANTIBODY_POSITIVITY
Species: Homo sapiens
Database: MSigDB 2026.2.Hs, Human Phenotype Ontology
Description: Antinuclear antibody positivity. The presence of autoantibodies in the serum that react against nuclei or nuclear components. [https://orcid.org/0000-0002-0736-9199]
Exact source: HP:0003493

Members (87):
- TLR7 (toll like receptor 7)
- OTULIN (OTU deubiquitinase with linear linkage specificity)
- MECP2 (methyl-CpG binding protein 2)
- IL2RB (interleukin 2 receptor subunit beta)
- RASGRP1 (RAS guanyl releasing protein 1)
- CR2 (complement C3d receptor 2)
- JAZF1 (JAZF zinc finger 1)
- GALE (UDP-galactose-4-epimerase)
- TNPO3 (transportin 3)
- CASP10 (caspase 10)
- IKZF2 (IKAROS family zinc finger 2)
- CARD10 (caspase recruitment domain family member 10)
- RIPK1 (receptor interacting serine/threonine kinase 1)
- TNIP1 (TNFAIP3 interacting protein 1)
- C1QB (complement C1q B chain)
- PRKCD (protein kinase C delta)
- IL12RB1 (interleukin 12 receptor subunit beta 1)
- TRAF3 (TNF receptor associated factor 3)
- NLRP1 (NLR family pyrin domain containing 1)
- ANKRD55 (ankyrin repeat domain 55)
- COPA (coat protein complex I subunit alpha)
- PLCG1 (phospholipase C gamma 1)
- CMPK2 (cytidine/uridine monophosphate kinase 2)
- FCGR3B (Fc gamma receptor IIIb)
- IL10 (interleukin 10)
- SLC7A7 (solute carrier family 7 member 7)
- ITPR3 (inositol 1,4,5-trisphosphate receptor type 3)
- CTLA4 (cytotoxic T-lymphocyte associated protein 4)
- LBR (lamin B receptor)
- MMP2 (matrix metallopeptidase 2)
- FLT3LG (fms related receptor tyrosine kinase 3 ligand)
- RAG1 (recombination activating 1)
- C4A (complement C4A (Chido/Rodgers blood group))
- STAT4 (signal transducer and activator of transcription 4)
- ACP5 (acid phosphatase 5, tartrate resistant)
- PLCG2 (phospholipase C gamma 2)
- IRAK1 (interleukin 1 receptor associated kinase 1)
- IL12A (interleukin 12A)
- DOCK11 (dedicator of cytokinesis 11)
- PTPN22 (protein tyrosine phosphatase non-receptor type 22)
- FAS (Fas cell surface death receptor)
- TNFSF15 (TNF superfamily member 15)
- BANK1 (B cell scaffold protein with ankyrin repeats 1)
- HLA-DRB1 (major histocompatibility complex, class II, DR beta 1)
- TNFAIP3 (TNF alpha induced protein 3)
- STING1 (stimulator of interferon response cGAMP interactor 1)
- IRF5 (interferon regulatory factor 5)
- PDCD1 (programmed cell death 1)
- SAT1 (spermidine/spermine N1-acetyltransferase 1)
- OAS2 (2'-5'-oligoadenylate synthetase 2)
- KIAA0319L (KIAA0319 like)
- FCGR2A (Fc gamma receptor IIa)
- FCGR2B (Fc gamma receptor IIb)
- SOX17 (SRY-box transcription factor 17)
- EMD (emerin)
- MS4A1 (membrane spanning 4-domains A1)
- PTCRA (pre T cell antigen receptor alpha)
- MPV17 (mitochondrial inner membrane protein MPV17)
- TREX1 (three prime repair exonuclease 1)
- C4B (complement C4B (Chido/Rodgers blood group))
- PLD4 (phospholipase D family member 4)
- ARPC1B (actin related protein 2/3 complex subunit 1B)
- DNASE1L3 (deoxyribonuclease 1L3)
- POMP (proteasome maturation protein)
- ITGAM (integrin subunit alpha M)
- DNASE1 (deoxyribonuclease 1)
- CD247 (CD247 molecule)
- C1QC (complement C1q C chain)
- SOCS1 (suppressor of cytokine signaling 1)
- LACC1 (laccase domain multifunctional purine nucleosidase 1)
- FASLG (Fas ligand)
- PXK (PX domain containing serine/threonine kinase like)
- POU2AF1 (POU class 2 homeobox associating factor 1)
- WAS (WASP actin nucleation promoting factor)
- TNFSF4 (TNF superfamily member 4)
- MMEL1 (membrane metalloendopeptidase like 1)
- ETS1 (ETS proto-oncogene 1, transcription factor)
- FLNA (filamin A)
- IL2RA (interleukin 2 receptor subunit alpha)
- IGHG1 (immunoglobulin heavy constant gamma 1 (G1m marker))
- SPP1 (secreted phosphoprotein 1)
- EIF2AK4 (eukaryotic translation initiation factor 2 alpha kinase 4)
- PTPN2 (protein tyrosine phosphatase non-receptor type 2)
- BLK (BLK proto-oncogene, Src family tyrosine kinase)
- UBE2L3 (ubiquitin conjugating enzyme E2 L3)
- SPIB (Spi-B transcription factor)
- LYN (LYN proto-oncogene, Src family tyrosine kinase)
